# hsa-miR-10a-3p

Organism: Homo sapiens
Source: miEAA, NPInter mature

microRNAs (1):
- hsa-miR-10b-3p
